Organism: Homo sapiens
Source: miEAA, GO Annotations indirect mature

microRNAs (143):
hsa-miR-153-5p hsa-miR-4499 hsa-miR-5698 hsa-miR-29b-3p hsa-miR-6510-5p hsa-miR-940 hsa-miR-1275 hsa-miR-558 hsa-miR-5692a hsa-miR-6755-5p hsa-miR-106b-3p hsa-miR-589-3p hsa-miR-519c-3p hsa-miR-155-5p hsa-miR-3074-3p hsa-miR-7111-5p hsa-miR-432-5p hsa-miR-26b-5p hsa-miR-7854-3p hsa-miR-1301-3p hsa-miR-6870-5p hsa-miR-338-3p hsa-miR-6740-5p hsa-miR-106a-5p hsa-miR-4735-3p
hsa-miR-3668 hsa-miR-331-3p hsa-miR-519d-3p hsa-miR-15b-5p hsa-miR-335-5p hsa-miR-16-5p hsa-miR-6807-3p hsa-miR-889-3p hsa-miR-6815-3p hsa-miR-509-3-5p hsa-miR-548ah-5p hsa-miR-4723-5p hsa-miR-33a-5p hsa-miR-6751-5p hsa-miR-627-5p hsa-miR-4463 hsa-miR-6808-5p hsa-miR-329-5p hsa-miR-299-5p hsa-miR-3121-3p hsa-miR-29a-3p hsa-miR-107 hsa-miR-891b hsa-miR-5682 hsa-miR-93-5p
hsa-miR-29c-3p hsa-miR-767-5p hsa-miR-3689d hsa-miR-5572 hsa-miR-22-3p hsa-miR-570-3p hsa-miR-4464 hsa-miR-199b-5p hsa-miR-4470 hsa-miR-1910-3p hsa-miR-4468 hsa-miR-5197-3p hsa-miR-935 hsa-miR-203b-3p hsa-miR-6893-5p hsa-miR-18a-5p hsa-miR-17-5p hsa-miR-576-3p hsa-miR-199a-5p hsa-miR-574-5p hsa-miR-424-5p hsa-miR-6826-3p hsa-miR-149-5p hsa-miR-1-3p hsa-miR-4748
hsa-miR-4260 hsa-miR-21-5p hsa-miR-34b-5p hsa-miR-497-3p hsa-miR-6867-5p hsa-miR-151a-3p hsa-miR-4662a-5p hsa-miR-20a-5p hsa-miR-3160-3p hsa-miR-5094 hsa-miR-6871-3p hsa-miR-429 hsa-miR-765 hsa-miR-138-1-3p hsa-miR-4525 hsa-miR-15a-5p hsa-miR-625-5p hsa-let-7b-5p hsa-miR-4282 hsa-miR-4418 hsa-miR-4799-5p hsa-miR-138-5p hsa-miR-3128 hsa-miR-6806-5p hsa-miR-450a-2-3p
hsa-miR-125a-3p hsa-miR-7109-5p hsa-miR-6825-5p hsa-miR-433-3p hsa-miR-2278 hsa-miR-6851-5p hsa-miR-7106-5p hsa-miR-3662 hsa-miR-200c-5p hsa-miR-449c-5p hsa-miR-145-5p hsa-miR-4665-5p hsa-miR-18b-5p hsa-miR-6795-3p hsa-miR-509-5p hsa-miR-106a-3p hsa-miR-20b-5p hsa-miR-8055 hsa-miR-6803-5p hsa-miR-3609 hsa-miR-4455 hsa-miR-494-3p hsa-miR-2682-5p hsa-miR-217-5p hsa-miR-6887-3p
hsa-miR-6818-5p hsa-miR-5681b hsa-miR-7974 hsa-miR-3154 hsa-miR-4487 hsa-miR-5010-5p hsa-miR-1322 hsa-miR-625-3p hsa-miR-6511a-5p hsa-miR-210-3p hsa-miR-195-5p hsa-miR-186-5p hsa-miR-147a hsa-miR-27a-3p hsa-miR-106b-5p hsa-miR-5089-3p hsa-miR-4677-3p hsa-miR-142-5p

microRNA set: collagen metabolic process (GO:0032963)
